# von Willebrand's disease 3

Organism: Mus musculus
Source: Alliance of Genome Resources disease annotations
Evidence codes: IEA electronic annotation

A von Willebrand's disease characterized by autosomal recessive inheritance of a severe quantitative defect or virtual absence of VWF in plasma, prolonged bleeding time, and more severe bleeding tendencies compared to the other types of von Willebrand disease that has material basis in homozygous or compound heterozygous mutation in the VWF gene which maps to chromosome 12p13.

Associated genes (1):
- Vwf (Von Willebrand factor): implicated via orthology, IEA based on VWF (Hsa)

Identifier: DOID:0111054
Synonyms: Type 3 Von Willebrand's Disease; Type 3 VWD; Von Willebrand disease III; von Willebrand disease, severe form; von Willebrand disease type 3; von Willebrand disease type III
Parent terms: is a von Willebrand's disease
